Organism: Homo sapiens
Source: Enrichr library COMPARTMENTS Curated 2025
Set type: proteins located in a subcellular compartment
Resource: https://compartments.jensenlab.org/Search

Genes (22):
- TNNC2 (troponin C2, fast skeletal type)
- TNNI1 (troponin I1, slow skeletal type)
- TPM4 (tropomyosin 4)
- TNNT3 (troponin T3, fast skeletal type)
- TNNT1 (troponin T1, slow skeletal type)
- TNNI3 (troponin I3, cardiac type)
- TTR (transthyretin)
- TMOD4 (tropomodulin 4)
- TMOD3 (tropomodulin 3)
- TMOD2 (tropomodulin 2)
- PVALEF (parvalbumin like EF-hand containing)
- TMOD1 (tropomodulin 1)
- ACTA1 (actin alpha 1, skeletal muscle)
- LMOD1 (leiomodin 1)
- LMOD2 (leiomodin 2)
- TPM1 (tropomyosin 1)
- TPM2 (tropomyosin 2)
- LMOD3 (leiomodin 3)
- TNNI2 (troponin I2, fast skeletal type)
- ACTL8 (actin like 8)
- TNNT2 (troponin T2, cardiac type)
- TPM3 (tropomyosin 3)

Set: STRIATED MUSCLE THIN FILAMENT
